Organism: Mus musculus
Source: MSigDB 2026.2.Mm, Mammalian Phenotype Ontology

Members (238):
Aadat, Abl1, Ache, Acta1, Acvr2a, Adam17, Adk, Adnp, Ahdc1, Alkal2, Alx1, Alx3, Alx4, Apaf1, Arb2a, Artn, Ash1l, Atf4, Atp11a, Atp1b2, Atxn7, Awat1, Awat2, Axin2, Barx2,
Bcl11b, Bmal1, Bmp4, Bmp7, Cask, Cbs, Cdo1, Cecr2, Celsr1, Cfap47, Chd7, Chrna3, Chuk, Cidea, Clec16a, Cpap, Ctnnb1, Ctsa, Cxcr4, Cyb561, Cyp26b1, Cyp7a1, Dbh, Ddc, Dgkd,
Dhrs3, Dlk1, Dmac2l, Dsc1, Dsc2, Dscam, Dsg1b, Dst, Duoxa2, E330023G01Rik, Eda, Edar, Edaradd, Ednra, Efemp2, Egfr, Egr2, Egr3, Ehd1, Ehf, Eif3f, Elovl3, Elp1, Eml1, Epb41l1,
Errfi1, Eya1, Far2, Fbxo11, Fbxw7, Fgf10, Fgfr2, Fign, Foxc1, Foxc2, Foxe3, Foxl2, Foxp2, Foxp3, Fras1, Frem1, Frem2, Frmd6, Gab1, Gas1, Gcn1, Gfra2, Gfra3, Gli3, Gnptab,
Gpr37l1, Grhl3, Grip1, Grm1, Gsx1, Hmbs, Hmgb1, Hoxa5, Hoxc13, Hr, Hsd3b6, Hspg2, Idua, Igf2, Ikzf2, Inhbb, Irx5, Jun, Kat14, Kat2a, Kif21a, Kmt2c, Kntc1, Lgr4, Limk2,
Lmo4, Lrp6, Lrrk1, Luzp1, Lztr1, Map1b, Map2k1, Map3k1, Meis2, Mitf, Mkks, Mmp2, Msx2, Myo10, Ndufs4, Neb, Nectin1, Neu1, Neurod2, Nfib, Nfix, Nfkbiz, Ngf, Nipbl, Nrtn,
Ntrk1, Ntrk2, Nxn, Osr2, Ostm1, Otx2, Pax6, Pbx1, Pdcd2, Pitx3, Plag1, Plau, Plekha5, Plg, Plk2, Plp1, Porcn, Ppfibp1, Ppp1r13l, Prickle1, Prkch, Prmt3, Ptk7, Ptpn11, Ptpn2,
Pygo2, Rab3gap2, Rad23b, Raf1, Rara, Rarb, Rarg, Rfxap, Rgs7, Rnd3, Rnf168, Rock1, Ror2, Rreb1, Runx2, Rxra, Satb1, Scd1, Scrib, Sec24b, Sfn, Sharpin, Sirt1, Sirt6, Six1,
Ski, Slc20a2, Slc39a13, Slx4, Smoc1, Snap25, Soat1, Sod1, Sox11, Spns2, Src, Stambp, Tbx10, Tcf7l1, Tfap2a, Tgfa, Thbs1, Tmem106b, Tmem209, Tnrc18, Tor1a, Traf6, Trp63, Tuft1, Twist2,
Twsg1, Txnl1, Ubac1, Ubl7, Ubn2, Usp1, Vangl2, Vdr, Vsx2, Wiz, Zbtb5, Zfp462, Zfp750

Set: MP_ABNORMAL_EYELID_MORPHOLOGY
any structural anomaly of the skin folds covering the front of the eyeball
Exact source: MP:0001340
